PNOC (Homo sapiens): relations recorded in curated interaction databases

PNOC interacts with ABRAXAS2 (BioGRID) [PMID 33961781]; BABAM1 (BioGRID) [PMID 33961781]; CDC26 (BioGRID) [PMID 33961781]; CETN3 (BioGRID) [PMID 33961781]; DCAF6 (BioGRID) [PMID 33961781]; FBXO7 (BioGRID) [PMID 27503909]; HSPA5 (BioGRID) [PMID 33961781]; LNPEP (BioGRID) [PMID 33961781]; NISCH (BioGRID) [PMID 33961781]; NUP155 (BioGRID) [PMID 33961781]; OPRL1 (BioGRID/HPRD) [PMID 10692489, 11097863]; PDP1 (BioGRID) [PMID 33961781]; TIMM10B (BioGRID) [PMID 33961781]; WDFY2 (BioGRID) [PMID 33961781]; WDTC1 (BioGRID) [PMID 33961781].